Organism: Gallus gallus
Source: Gene Ontology annotations
Aspect: biological process
Evidence codes: IBA biological aspect of ancestor; IEA electronic annotation; ISS sequence or structural similarity

Genes annotated directly (6):
- MTHFD2 (methylenetetrahydrofolate dehydrogenase (NADP+ dependent) 2, methenyltetrahydrofolate cyclohydrolase): involved in, IEA
- MTHFD1L (methylenetetrahydrofolate dehydrogenase (NADP+ dependent) 1 like): involved in, IEA
- MTR (5-methyltetrahydrofolate-homocysteine methyltransferase): involved in, IBA
- SHMT1 (serine hydroxymethyltransferase 1): involved in, IBA; IEA
- DHFR (dihydrofolate reductase): involved in, IEA; ISS
- MTHFS (methenyltetrahydrofolate synthetase): involved in, IEA

Further genes annotated to more specific terms (7):
- GCH1 (GTP cyclohydrolase 1)
- MTHFR (methylenetetrahydrofolate reductase)
- MTHFD2L (methylenetetrahydrofolate dehydrogenase (NADP+ dependent) 2 like)
- TYMS (thymidylate synthetase)
- SLC46A1 (solute carrier family 46 member 1)
- MTHFD1 (methylenetetrahydrofolate dehydrogenase, cyclohydrolase and formyltetrahydrofolate synthetase 1)
- ALDH1L2 (aldehyde dehydrogenase 1 family member L2)

GO term: tetrahydrofolate metabolic process
The chemical reactions and pathways involving tetrahydrofolate, 5,6,7,8-tetrahydrofolic acid, a folate derivative bearing additional hydrogens on the pterin group.
Identifier: GO:0046653
Synonyms: tetrahydrofolate metabolism
Parent terms: is a folic acid-containing compound metabolic process
Child terms with annotated genes: 10-formyltetrahydrofolate metabolic process (3); tetrahydrofolate biosynthetic process (11)
